Organism: Homo sapiens
Source: KEA3, NetworKIN library
Content: substrates predicted by NetworKIN

Predicted substrates (9):
- BRD1 (bromodomain containing 1)
- DACH1 (dachshund family transcription factor 1)
- DAXX (death domain associated protein)
- HDAC4 (histone deacetylase 4)
- KAT6A (lysine acetyltransferase 6A)
- NKX2-5 (NK2 homeobox 5)
- PML (PML nuclear body scaffold)
- SUMO1 (small ubiquitin like modifier 1)
- TP53 (tumor protein p53)

Kinase: HIPK1 (homeodomain interacting protein kinase 1)
